Organism: Escherichia coli K-12
Source: Gene Ontology annotations
Aspect: biological process
Evidence codes: IMP mutant phenotype

Genes annotated directly (1):
- chpS (ChpS antitoxin of the ChpB-ChpS toxin-antitoxin system): acts upstream of or within, IMP PMID:8226627

Further genes annotated to more specific terms (1):
PBP1Balpha

GO term: positive regulation of cell growth
Any process that activates or increases the frequency, rate, extent or direction of cell growth.
Identifier: GO:0030307
Synonyms: up regulation of cell growth; up-regulation of cell growth; upregulation of cell growth
Parent terms: is a regulation of cell growth; is a positive regulation of growth; is a positive regulation of cellular process
Regulates: positively regulates cell growth
Child terms with annotated genes: positive regulation of unidimensional cell growth (1)
